Organism: Nakaseomyces glabratus CBS 138
Source: Gene Ontology annotations
Aspect: biological process
Evidence codes: IEA electronic annotation

Genes annotated directly (3):
- CAGL0D04642g: acts upstream of or within, IEA
- CAGL0J08822g: acts upstream of or within, IEA
- CAGL0I03564g: acts upstream of or within, IEA

Further genes annotated to more specific terms (4):
- CAGL0H07535g
- CAGL0K01815g
- CAGL0K05643g
- SWI6 (transcriptional regulator SWI6)

GO term: mitotic cell cycle phase transition
The cell cycle process by which a cell commits to entering the next mitotic cell cycle phase.
Identifier: GO:0044772
Parent terms: is a cell cycle phase transition; is a mitotic cell cycle process
Child terms with annotated genes: G1/S transition of mitotic cell cycle (4); G2/M transition of mitotic cell cycle (1)
